# SLC44A1

Organism: Homo sapiens
Source: miEAA, miRTarBase mature

microRNAs (40):
- hsa-miR-122-5p
- hsa-miR-186-5p
- hsa-miR-4684-5p
- hsa-miR-1283
- hsa-miR-5000-3p
- hsa-miR-203a-3p
- hsa-miR-6809-5p
- hsa-miR-124-3p
- hsa-miR-4668-5p
- hsa-miR-130b-3p
- hsa-miR-4797-5p
- hsa-miR-3941
- hsa-miR-3156-5p
- hsa-miR-5695
- hsa-let-7a-2-3p
- hsa-miR-3185
- hsa-miR-329-3p
- hsa-miR-1197
- hsa-miR-4789-3p
- hsa-miR-6830-5p
- hsa-miR-6865-3p
- hsa-miR-875-5p
- hsa-miR-7161-3p
- hsa-miR-493-5p
- hsa-miR-19b-3p
- hsa-miR-1-3p
- hsa-miR-545-5p
- hsa-miR-4436a
- hsa-miR-8485
- hsa-miR-2681-5p
- hsa-let-7c-3p
- hsa-miR-3133
- hsa-miR-4311
- hsa-miR-651-3p
- hsa-miR-3646
- hsa-miR-603
- hsa-let-7g-3p
- hsa-miR-3675-3p
- hsa-miR-129-5p
- hsa-miR-362-3p
